N-terminal acetyltransferase complexes (NAT-CPX)
Drosophila melanogaster, FlyBase gene groups

Identifier: FBgg0000650
Child terms with annotated genes: N-terminal acetyltransferase a complex (NATA) (3); N-terminal acetyltransferase b complex (NATB) (2); N-terminal acetyltransferase c complex (NATC) (3); N-terminal acetyltransferase c complex - testis-specific variant (NATC-T) (3)

N-terminal acetyltransferase a complex (NATA) (3):
- Naa15-16 (N(alpha)-acetyltransferase 15/16)
- vnc (variable nurse cells)
- san (separation anxiety)

N-terminal acetyltransferase b complex (NATB) (2):
- Naa20A (N(alpha)-acetyltransferase 20 A)
- psidin (phagocyte signaling impaired)

N-terminal acetyltransferase c complex (NATC) (3):
Naa30A Naa35 Sbat

N-terminal acetyltransferase c complex - testis-specific variant (NATC-T) (3):
- Naa30B (N(alpha)-acetyltransferase 30 B)
- Naa35 (N(alpha)-acetyltransferase 35)
- Sbat (Sabbat)
